Disease: chromosomal deletion syndrome
Species: Mus musculus
Database: Alliance of Genome Resources disease annotations
Description: A chromosomal disease that has material basis in partial deletion of chromosomes.
Identifier: DOID:0060388
Synonyms: chromosome deletion syndrome
Parent terms: is a syndrome; is a Chromosome Deletion
Child terms with annotated genes: Wolf-Hirschhorn syndrome (4); Koolen de Vries syndrome (2); Kleefstra syndrome 1 (2); chromosome 10q23 deletion syndrome (1); chromosome 15q11.2 deletion syndrome (3); chromosome 15q13.3 microdeletion syndrome (5); chromosome 15q24 deletion syndrome (1); chromosome 16p11.2 deletion syndrome, 220-kb (3); chromosome 16p12.1 deletion syndrome (3); chromosome 17q12 deletion syndrome (7); NFIA-related disorder (1); chromosome 1p36 deletion syndrome (2); chromosome 1q21.1 deletion syndrome (8); chromosome 1q41-q42 deletion syndrome (1); chromosome 3q29 microdeletion syndrome (20); SATB2-associated syndrome (2); Miller-Dieker lissencephaly syndrome (5); chromosome 9p deletion syndrome (1); Smith-Magenis syndrome (2); hypotonia-cystinuria syndrome (1); hypoparathyroidism-deafness-renal disease syndrome (1); autosomal dominant intellectual developmental disorder 22 (1); hereditary nonpolyposis colorectal cancer type 8 (2); chromosome 16p11.2 deletion syndrome, 593-kb (36); Phelan-McDermid syndrome (2); chromosome 5q deletion syndrome (2); Jacobsen Syndrome (2); 46,XY sex reversal 10 (1); thrombocytopenia-absent radius syndrome (1); Williams-Beuren syndrome (24); Rubinstein-Taybi syndrome (4); 22q11 Deletion Syndrome (41)
Evidence codes: IEA electronic annotation

Associated genes (1):
- Dnajc30 (DnaJ heat shock protein family (Hsp40) member C30): implicated via orthology, IEA based on CG11035 (Dme)

Further genes annotated to more specific terms (188):
Aldoa Hsd17b6 Trp53bp2 Tgfbr2 Cyfip1 b2b954Clo Ehmt1 Mnt Doc2a Ltf Zbtb18 Ess2 Coro6 Pafah1b1 Tcf20 Aldoart2 Baz1b Plxnd1 Ndst1 Epcam Dlg3 Slc51a Meltf Bmpr1a Kif3c
Cyfip2 Sh2b3 Eln Fzd9 Fgfrl1 Rdh16 Rdh7 Mrpl40 Src Aldh1a2 Bdh1 Ptcra Dusp14 Ncbp2 Dph1 Frem1 Foxn1 Sin3a Fmo3 Rdh16f2 Limk2 Gm4847 Fmo5 Sdr9c7 Dicer1
Ypel4 Prickle1 Rbm8a Zfp366 Gtf2i Satb2 Fmo2 Mosmo Gata3 Bud23 Dlg4 Ufd1 Kif3b Fmo13 Nfia Fmo6 Trpm7 Dvl1 b2b1941Clo Pi4ka Uqcrc2 Dgcr8 Dusp21 Kat6a Arvcf
Nsun5 Dusp28 Trmt2a Prodh Doc2b Hoxa3 Dlg1 Crkl Kctd10 Fgf8 Kctd13 Rdh1 Clip2 Rps14 Lox Mrpl15 Trf Sh2b2 Tlcd3b Ywhae Aldob Msh2 Ndel1 Inhca Ppp4c
Aldoart1 Shank3 Trmt2b Rfc5 Fez1 Dusp18 Ypel2 Fzd3 Rai1 Sh2b1 Lat2 Otud7a Kansl1l Fkbp6 Chrd Ypel3 Dlg2 Cdipt Trappc10 Acaca Gtf2ird1 Slc25a1 Tufm Nop2 Kansl1
Taok3 b2b370Clo Trpm3 Eif4h Coro1b Aldoc Fmo1 Satb1 Tango2 Trpm1 Tbx6 Hic1 Rcc1l Ehmt2 Crebbp Taok1 Nsd2 Rfc2 Ep300 Vegfa Sox9 Tnfaip1 Tlcd3a Letm2 Taok2
Klf1 Atxn2l Fmo9 Hira Cdc45 Rdh19 Ube3a Polr3e Fez2 Limk1 Fbxo45 Med15 Snap29 Rph3a Ednra Doc2g Aatf Asph Mapk3 Coro1c Acacb Coro1a Mfap4 b2b2696Clo Mapk1
Letm1 Casz1 Rdh9 Dock1 Atxn2 Camkmt Trpm6 Kcnab2 Nde1 Ypel1 Ncf1 Txnrd2 Tbx1
